GMCSFR-alpha (CSF2RA)
Therapeutic Target Database, successful target

Gene: CSF2RA
Synonyms: GMR; GM-CSFR; GM-CSF-R-alpha; CSF2RA; CDw116; CD116 antigen
Class: Type I cytokine receptor family
Function: Low affinity receptor for granulocyte-macrophage colony- stimulating factor. Transduces a signal that results in the proliferation, differentiation, and functional activation of hematopoietic cells.

Drugs by highest clinical status
Approved: Sargramostim (binder)
Preregistration: B-cell lymphoma vaccine
Phase 3: Pixykine (modulator); Molgramostim (agonist)
Phase 2: GM-CSF cancer vaccine; Leukemia cancer vaccine; Myeloma cancer vaccine; AFTVac; Mavrilimumab
Phase 1/2: MOR-103
Phase 1: KH-901
Terminated: SDZ-62-826 (modulator)
Investigative: BBT-007 (stimulator)
